GO term: enteroendocrine cell differentiation
Species: Sus scrofa
Database: Gene Ontology annotations
Description: The process in which a relatively unspecialized cell acquires specialized structural and/or functional features of an enteroendocrine cell. Enteroendocrine cells are hormonally active epithelial cells in the gut that constitute the diffuse neuroendocrine system.
Identifier: GO:0035883
Parent terms: is a epithelial cell differentiation
Child terms with annotated genes: type B pancreatic cell differentiation (10); pancreatic A cell differentiation (4); pancreatic epsilon cell differentiation (1); intestinal enterochromaffin enteroendocrine cell differentiation (1); intestinal type G enteroendocrine cell differentiation (1); intestinal type I enteroendocrine cell differentiation (1); intestinal type L enteroendocrine cell differentiation (1); intestinal type N enteroendocrine cell differentiation (1); intestinal type D enteroendocrine cell differentiation (2)
Aspect: biological process
Evidence codes: IEA electronic annotation

Genes annotated directly: involved in, IEA (5):
ARX, NEUROD1, NEUROG3, PAX4, PERCC1

Further genes annotated to more specific terms (10):
BMP6, CDH2, CDK6, DLL1, INSM1, MNX1, PAX6, PDX1, RFX3, RFX6
